Compound: PD233766
Species: Homo sapiens
Database: Probes & Drugs

Targets (11):
- CAWG_05553: cellular pActivity 5.96
- CHRM1 (cholinergic receptor muscarinic 1): biochemical pActivity 4.65
- GAA (alpha glucosidase): biochemical pActivity 4.65
- HTT (huntingtin): biochemical pActivity 4.8
- KMT2A (lysine methyltransferase 2A): biochemical pActivity 4.6
- L3MBTL1 (L3MBTL histone methyl-lysine binding protein 1): biochemical pActivity 4.4
- LMNA (lamin A/C): biochemical pActivity 4.45
- MAPT (microtubule associated protein tau): biochemical pActivity 4.55
- MEN1 (menin 1): biochemical pActivity 4.6
- NPSR1 (neuropeptide S receptor 1): biochemical pActivity 5.22
- RORC (RAR related orphan receptor C): biochemical pActivity 4.72
